Organism: Homo sapiens
Source: KEA3, STRING.bind library
Content: physical partners from STRING

Interacting proteins (69):
BYSL, CSNK1D, CSNK1E, EFTUD2, FAU, FBXO6, IMP3, KDM1A, KRR1, LTV1, MRPS7, NOB1, NOC4L, NOP14, PNO1, PRPF6, PRPF8, RIOK2, RIOK3, RPP14, RPP21, RPP25, RPP30, RPP38, RPP40,
RPS10, RPS11, RPS12, RPS13, RPS14, RPS15, RPS15A, RPS16, RPS17, RPS18, RPS19, RPS2, RPS20, RPS21, RPS23, RPS24, RPS25, RPS26, RPS27, RPS27A, RPS27L, RPS28, RPS29, RPS3, RPS3A,
RPS4X, RPS5, RPS6, RPS7, RPS8, RPS9, RPSA, RRP1, RRP1B, SMU1, SNRNP200, SNU13, TSR1, TTBK1, TTBK2, UTP20, VRK1, VRK2, VRK3

Kinase: RIOK1 (RIO kinase 1)
